# Anaero-related iModulon

Organism: Escherichia coli K-12 MG1655
Source: iModulonDB, dataset precise815
Method: independent component analysis of an RNA expression compendium
Expression variance explained: 1.47%

Member genes:
- ylcI (b4589): DLP12 prophage; DUF3950 domain-containing protein YlcI [Function unknown]
- bssR (b0836): regulator of biofilm formation [Function unknown]
- dmsA (b0894): dimethyl sulfoxide reductase subunit A [Energy production and conversion]
- focA (b0904): formate channel FocA [Inorganic ion transport and metabolism]
- ompW (b1256): outer membrane protein W [Cell wall/membrane/envelope biogenesis]
- ortT (b1445): orphan toxin OrtT [Function unknown]
- fdnG (b1474): formate dehydrogenase N subunit alpha [Energy production and conversion]
- ydfZ (b1541): putative selenoprotein YdfZ [Function unknown]
- ynfO (b4533): Qin prophage; protein YnfO [Function unknown]
- ynfK (b1593): putative dethiobiotin synthetase [Coenzyme transport and metabolism]
- ydjX (b1750): DedA family protein YdjX [Function unknown]
- ydjY (b1751): 4Fe-4S ferredoxin-type domain-containing protein YdjY
- ynjE (b1757): molybdopterin synthase sulfurtransferase [Cell wall/membrane/envelope biogenesis]
- yecH (b1906): DUF2492 domain-containing protein YecH [Function unknown]
- yehD (b2111): putative fimbrial protein YehD [Cell motility]
- napF (b2208): ferredoxin-type protein [Energy production and conversion]
- iscR (b2531): DNA-binding transcriptional dual regulator IscR [Transcription]
- grcA (b2579): stress-induced alternate pyruvate formate-lyase subunit [Function unknown]
- yqiD (b4756): protein YqiD [Function unknown]
- ttdR (b3060): DNA-binding transcriptional activator Dan [Transcription]
- yhbU (b3158): putative peptidase YhbU [Post-translational modification, protein turnover,and chaperones]
- yhbV (b3159): putative peptidase YhbV [Post-translational modification, protein turnover,and chaperones]
- yhcC (b3211): radical SAM family oxidoreductase YhcC [Function unknown]
- nirB (b3365): nitrite reductase catalytic subunit NirB [Energy production and conversion]
- feoA (b3408): ferrous iron transport protein A [Inorganic ion transport and metabolism]
- nikA (b3476): Ni(2(+)) ABC transporter periplasmic binding protein [Amino acid transport and metabolism]
- nrdD (b4238): anaerobic ribonucleoside-triphosphate reductase [Nucleotide transport and metabolism]
- yjjI (b4380): DUF3029 domain-containing protein YjjI [Nucleotide transport and metabolism]

Category: Anaerobiosis
